L-ascorbic acid metabolic process (GO:0019852)
Homo sapiens, miEAA, GO Annotations indirect mature

microRNAs (175):
hsa-miR-4745-3p, hsa-miR-4777-3p, hsa-miR-365b-3p, hsa-miR-6881-3p, hsa-miR-6791-3p, hsa-miR-500a-5p, hsa-miR-30a-3p, hsa-miR-4747-3p, hsa-miR-544b, hsa-miR-3652, hsa-miR-490-5p, hsa-miR-150-5p, hsa-miR-6829-3p, hsa-miR-1-3p, hsa-miR-4524a-5p, hsa-miR-16-5p, hsa-miR-3184-3p, hsa-miR-3650, hsa-miR-1185-5p, hsa-miR-3679-3p, hsa-miR-484, hsa-miR-107, hsa-miR-4310, hsa-miR-6772-3p, hsa-miR-17-3p,
hsa-miR-3662, hsa-miR-6847-3p, hsa-miR-539-5p, hsa-miR-197-3p, hsa-miR-34a-5p, hsa-miR-6761-5p, hsa-miR-1224-5p, hsa-miR-503-5p, hsa-miR-4268, hsa-miR-15a-5p, hsa-miR-30d-3p, hsa-miR-1200, hsa-miR-892c-5p, hsa-miR-504-3p, hsa-miR-1538, hsa-miR-578, hsa-miR-103a-3p, hsa-miR-148b-3p, hsa-miR-4999-5p, hsa-miR-606, hsa-miR-7109-5p, hsa-miR-140-3p, hsa-miR-3915, hsa-miR-1296-5p, hsa-miR-4260,
hsa-miR-10b-5p, hsa-miR-4323, hsa-miR-6511b-5p, hsa-miR-1225-3p, hsa-miR-4448, hsa-miR-4641, hsa-miR-544a, hsa-miR-5586-5p, hsa-miR-183-5p, hsa-miR-4638-5p, hsa-miR-526b-5p, hsa-miR-6842-5p, hsa-miR-148a-3p, hsa-miR-4717-5p, hsa-miR-1275, hsa-miR-6811-3p, hsa-miR-6858-5p, hsa-miR-6842-3p, hsa-miR-365a-3p, hsa-miR-6734-3p, hsa-miR-5193, hsa-miR-2355-5p, hsa-miR-2909, hsa-miR-182-3p, hsa-miR-98-5p,
hsa-miR-877-3p, hsa-miR-122-5p, hsa-miR-203a-3p, hsa-miR-22-3p, hsa-miR-195-5p, hsa-miR-1914-5p, hsa-miR-6811-5p, hsa-miR-4516, hsa-miR-627-3p, hsa-miR-5008-3p, hsa-miR-5703, hsa-miR-6504-5p, hsa-miR-3667-3p, hsa-miR-424-5p, hsa-miR-7157-3p, hsa-miR-214-5p, hsa-miR-4267, hsa-miR-6737-3p, hsa-miR-1262, hsa-miR-3907, hsa-miR-562, hsa-miR-6838-5p, hsa-miR-24-3p, hsa-miR-4781-5p, hsa-miR-660-3p,
hsa-miR-4434, hsa-miR-3649, hsa-miR-8057, hsa-miR-646, hsa-miR-10a-5p, hsa-miR-1972, hsa-miR-4321, hsa-miR-6503-3p, hsa-miR-335-5p, hsa-miR-4769-5p, hsa-miR-1245b-5p, hsa-miR-4524b-5p, hsa-miR-7110-5p, hsa-miR-320b, hsa-miR-597-3p, hsa-miR-3135b, hsa-miR-6514-5p, hsa-miR-218-2-3p, hsa-miR-6821-5p, hsa-miR-3605-5p, hsa-miR-510-3p, hsa-miR-532-5p, hsa-miR-1179, hsa-miR-196b-5p, hsa-miR-3142,
hsa-miR-224-3p, hsa-miR-6752-5p, hsa-miR-4324, hsa-miR-766-3p, hsa-miR-3925-3p, hsa-miR-4284, hsa-miR-4665-5p, hsa-miR-6867-5p, hsa-miR-4531, hsa-miR-5787, hsa-miR-324-3p, hsa-miR-152-5p, hsa-miR-5572, hsa-miR-6870-3p, hsa-miR-1255a, hsa-miR-132-3p, hsa-miR-4654, hsa-miR-3158-5p, hsa-miR-6803-5p, hsa-miR-106a-5p, hsa-miR-1184, hsa-miR-7157-5p, hsa-miR-6853-5p, hsa-miR-4291, hsa-miR-149-5p,
hsa-miR-522-3p, hsa-miR-450a-2-3p, hsa-miR-6835-5p, hsa-miR-6728-5p, hsa-miR-4712-3p, hsa-miR-4446-5p, hsa-miR-4689, hsa-miR-6882-3p, hsa-miR-5009-3p, hsa-miR-193b-5p, hsa-miR-6514-3p, hsa-miR-1255b-5p, hsa-miR-6751-5p, hsa-miR-3679-5p, hsa-miR-1291, hsa-miR-497-5p, hsa-miR-320a-3p, hsa-miR-30e-3p, hsa-miR-574-5p, hsa-miR-3064-5p, hsa-miR-1205, hsa-miR-4430, hsa-miR-4505, hsa-miR-5187-5p, hsa-miR-15b-5p
